Transcription factor: ZNF195 (zinc finger protein 195)
Species: Homo sapiens
Database: ChEA3 tissue library, osteoblast
Content: genes co-expressed with the factor in samples of this tissue

Co-expressed genes (300):
MTERF1, INTS8, ZBTB35, PPP4R2, FAM133B, THOC1, PMS1, TTC19, CCDC66, MATR3, SAR1B, ZNF207, FSD1L, NAE1, ZNF680, ZNF254, ZUP1, ERCC8, AKR7L, ZNF721, GCFC2, NPAT, CEP95, RCHY1, TTC33,
CNOT7, RP11-437B10.1, WAPL, QTRT2, MPHOSPH9, EDRF1, PRPF18, PPP6C, NFATC3, ARL5A, ZNF625, TMEM161B, ZNF85, BEAN1, CBFB, KRR1, TRMT11, ZNF43, CEP57L1, TYW5, DNAH14, FLVCR1, ARL5B, LCORL, MTPAP,
RNF138, DEPDC7, ZNF100, ZNF480, YAF2, DCLRE1C, GLMN, MRPS30, WDR89, PARP8, TLCD4, TAF1D, EEF1AKMT2, GTPBP8, HSF2, ATG5, CWF19L2, MOB1A, FAM76B, DCP2, CEP70, DNAL1, MTIF2, CASP8AP2, USP15,
PCGF6, GTPBP10, ZNF75A, G2E3, PIK3CG, RPE, RBM26, SFMBT1, VAPA, ZNF280D, PTBP2, ZNF286A, ZNF138, TRIM33, TSPAN19, ZNF876P, ZNF675, PEX1, PUS7L, BEST3, KDM6A, KTN1, ZNF595, DPH6, MEIOC,
COPS2, GPR83, BRAP, RP11-312B8.2, METTL16, ZNF267, PMPCB, EID3, PLSCR2, CIBAR2, PCM1, GP6, U2SURP, SNX7, BDP1, SUZ12, SPATA7, UTP15, ARPP19, GPBP1, CHD7, RPS4XP6, H4C1, HDHD2, ACSM2B,
ZKSCAN5, GEMIN2, CNOT2, PALS2, GTF2H2, NADK2, RP4-597J3.1, DNAJC2, SPAG16, ZNF586, RP1-27O5.3, DNAJB13, OTULIN, HSPA14, TBC1D31, ZNF782, AGO1, MRPL42, SRP9, MRPL19, CCNH, CCNC, KLF4P1, RP11-8L18.2, AP002962.1,
NUP54, BBIP1, ZNF451, PRPF40A, PSTK, CTNNAL1, ZC3H14, CTC-422A18.1, SPATA6L, ZNF638, PRSS54, ZNF563, RP11-578F21.1, RP11-680E19.1, ZCCHC4, ZNF2, RBM7, LCN15, HYKK, H1-3, INTS6, FNTA, POC1B, XAGE1B, MGAT4EP,
RP11-709A23.2, RAD54L2, AC026369.1, CEP295, FASTKD2, NUDT6, PPP1R2, H2BC17, MAP2K4, MRS2, BSPRY, TRMO, ZNG1A, RNF2, MUC21, ACER3, CLPX, ZNF709, DDX52, PYDC1, CPN2, UIMC1, PPHLN1, AMIGO3, SP4,
RP11-2H8.4, RBM27, ZNF654, RUFY2, PHF6, MED21, DPY19L1P1, RP11-29O13.1, TWF1, IQCC, PHF14, CIBAR1, ZNF544, RP11-147I3.1, SOCS4, TRDMT1, MSANTD1, UBE3D, RP11-106D4.3, STPG4, XPA, CSPP1, KATNA1, RP11-551L14.4, ZNF430,
KATNBL1, TP53AIP1, GIN1, RP11-160A9.3, H1-1, CEP83, ZNF143, UFSP2, POC5, RP11-123C21.2, RFK, COX11, CDC27, CTSV, RMP64, BTBD10, PHIP, CTD-2568A17.1, LYPLAL1, CHRM5, TPTE2P2, ZNF788P, ST8SIA5, FCGR2A, FEZF2,
NEK4, LZIC, NIPSNAP2, FBXO28, NUP133, SH2D6, TXNDC9, RP11-123C21.3, ZNF250, SMG1P5, TRNT1, RP11-174O3.3, ZNF484, LINS1, MRPL50, LSM8, ODCP, CEP78, DLEU1, ASNSD1, SLC34A2, RARS1, CPSF2, PPWD1, RP11-33B1.1,
SFXN2, GRPEL2, NAA25, DENND2C, VIRMA, LETM2, RP11-462B18.1, PLAA, DIS3, SMU1, MTF2, RGS9, MCUB, CYP4F2, CAND1, CTSH, ZNG1B, RP11-156P1.2, PTPN2, EPC1, EFCAB5, PWWP2A, ATL2, PTCH2, FAM199X
